Organism: Caenorhabditis elegans
Source: Gene Ontology annotations
Aspect: molecular function
Evidence codes: IDA direct assay

Genes annotated directly (2):
- far-7: enables, IDA PMID:19828452
- lbp-8 (Fatty acid-binding protein homolog 8): enables, IDA PMID:31292465

GO term: oleic acid binding
Binding to oleic acid, the 18-carbon monounsaturated fatty acid (9Z)-octadec-9-enoic acid.
Identifier: GO:0070538
Parent terms: is a long-chain fatty acid binding
